Organism: Mus musculus
Source: Alliance of Genome Resources curated wild-type expression
Aspect: anatomical structure
Further genes annotated only to more specific terms: 1795

Genes expressed here (21):
- Lhx8 (LIM homeobox protein 8): (TS20, RNA in situ) PMID:9078439; (TS20, RNA in situ) PMID:8929991
- Ptch1 (patched 1): (TS20, RNA in situ) PMID:34796774
- Wnt4 (WNT family member 4): (TS20, RT-PCR) PMID:19598129
- Mdk (midkine): (TS19, immunohistochemistry) PMID:8537330
- Wnt10a (WNT family member 10A): (TS20, RT-PCR) PMID:19598129
- Gnrh1 (gonadotropin releasing hormone 1): (TS19, RT-PCR) PMID:15155575
- Runx2 (runt related transcription factor 2): (TS20, RNA in situ) PMID:39831750; (TS19, RNA in situ) PMID:39831750
- Shox2 (SHOX homeobox 2): (TS19, RNA in situ) PMID:39831750
- Phospho1 (phosphatase, orphan 1): (TS20, RNA in situ) PMID:39831750; (TS19, RNA in situ) PMID:39831750
- Cdon (cell adhesion associated, oncogene regulated): (TS20, RNA in situ) PMID:34796774
- Msx1 (msh homeobox 1): (TS20, RNA in situ) PMID:7577436
- Nog (noggin): (TS19, knock-in reporter) PMID:20727875
- Wnt10b (WNT family member 10B): (TS20, RT-PCR) PMID:19598129
- Boc (BOC cell adhesion associated, oncogene regulated): (TS20, RNA in situ) PMID:34796774
- Shh (sonic hedgehog signaling molecule): (TS19, RNA in situ) PMID:22302143; (TS19, RNA in situ) PMID:39831750; 1 more
- Sp7 (Sp7 transcription factor 7): (TS19, RNA in situ) PMID:39831750; (TS20, RNA in situ) PMID:39831750
- Tbx22 (T-box 22): (TS19, RNA in situ) PMID:39831750
- Gas1 (growth arrest specific 1): (TS20, RNA in situ) PMID:34796774
- Wnt16 (WNT family member 16): (TS20, RT-PCR) PMID:19598129
- Dkk1 (dickkopf WNT signaling pathway inhibitor 1): (TS20, RNA in situ) PMID:38274045
- Wnt2 (WNT family member 2): (TS20, RT-PCR) PMID:19598129

Structure: upper jaw primordium
Identifier: EMAPA:38026
Parent terms: part of jaw primordium
Child terms with annotated genes: maxillary process (1814)
